# macrophage

Organism: Homo sapiens
Source: Harmonizome dataset TISSUES Text-mining Tissue Protein Expression Evidence Scores
Set type: tissue
Association: protein-tissue associations from automated text-mining of biomedical literature
Measurement: association by text-mining

Relatively long-lived phagocytic cell of mammalian tissues, derived from blood monocyte. Macrophages from different sites have distinctly different properties. Main types are peritoneal and alveolar macrophages, tissue macrophages (histiocytes), Kupffer cells of the liver, and osteoclasts. In response to foreign materials may become stimulated or activated. Macrophages play an important role in killing of some bacteria, protozoa, and tumour cells, release substances that stimulate other cells of the immune system, and are involved in antigen presentation. May further differentiate within chronic inflammatory lesions to epithelioid cells or may fuse to form foreign body giant cells or Langhans giant cells. (BRENDA Tissue and Enzyme Source Ontology, BTO_0000801)

Genes (2924):
TNF, CD68, IL1B, CD4, CCL2, TLR4, ACP3, IL6, CSF2, EDA, TLR2, ITGAM, TNFRSF11B, CCL3, APOE, PTGS2, NOS2, CD163, CTSK, IL10, MYD88, AIF1, TGFB1, TNFSF11, IL1A,
MRC1, CCR5, MMP9, ICAM1, IL2, SCARB1, ABCA1, SCARB2, CCR2, CSF1R, LYZ, CD86, CD36, CARD17P, CSF1, IL4, CD40, PTH, NFATC1, SPP1, CXCL10, ALB, JUN, NFKBIA, DECR1,
STAT1, GJB6, HMOX1, FN1, MPO, ALPL, ALPG, ALPP, TLR9, ABCG1, CXCL8, PPARG, HMGB1, NLRP3, IFNA1, S100A9, SOD2, BGLAP, AKT1, LDLR, GFAP, THY1, CD80, MIF, P2RX7,
CCL13, VCAM1, CASP3, CD34, CCL5, TLR3, ARG1, CX3CR1, HLA-B, TSPO, STAT3, CD79A, FTL, IL3, CALCA, FTH1, TRAF6, MMP12, CALCR, CTSS, MMP2, FCGR1A, TNFRSF1A, CD40LG, HAMP,
FOXP3, CAT, LGALS3, MAPK8, LPA, CCR1, APOA1, IRF3, CCL4, CXCL1, PLG, PLA2G1B, FASLG, SRC, CHIT1, MBP, CD44, CD209, F3, CRP, GBA1, VEGFA, IL18, FOS, C5AR1,
TIMP1, CXCL2, PTPRC, LAMP1, CTSB, LY96, SEBOX, CXCL9, DNAH8, SLC11A1, APOB, PTHLH, MMP1, HDAC11, GUSB, TLR7, SYK, STAT6, NFAT5, NLRC4, PRF1, INS, TFRC, CD276, CTSD,
MOG, TYROBP, IL1RN, DCSTAMP, IDO1, PCNA, IRF1, CX3CL1, HSPD1, NELFCD, TNFRSF1B, TF, ELANE, ALOX5, MMP3, IL2RA, MAPK14, CXCR2, TLR1, ITGAL, CD83, CCL22, DNTT, CCL18, IRAK1,
IL17A, CD19, HBA1, HBA2, PPARA, CXCL12, ANXA5, NOD2, NOS3, CD207, CD200, PLAU, JAK2, CR1, OLR1, TLR6, CCR3, CXCR3, LTF, SOCS3, CD69, RETNLB, IGF1, SIRPA, LEP,
SELE, LTA, IFNB1, RBFOX3, CLEC7A, LPL, TCIRG1, CD47, AGER, RELA, HCK, FGF2, RUNX2, MAPK3, CCL20, PGM1, RAC1, CCL17, RAC3, HSPA4, MMP13, SFTPD, S100A8, MARCO, SOST,
CD5, APP, GLB1, TLR5, CCL7, PDGFB, REL, HLA-DRB1, IL13, TP53, P2RX4, IL12B, ITGB2, CCR7, IFNG, SPG7, PDGFRB, ACE, TNFRSF11A, NCAM1, PTGS1, SPI1, C3, BMP2, CTSL,
PTGES, BDNF, RETN, FUT4, CD200R1, CTLA4, CCL8, ITGA4, ERVW-1, IRAK4, ICAM3, SELP, MSR1, CLCN7, MGAT4C, BAX, CALM1, CALM2, CALM3, IL23A, CSN1S1, TREM2, TREM1, HP, HPR,
RIGI, ITGAX, IL5, CREB1, OSCAR, AIM2, SLC40A1, HLA-C, FLT1, B3GAT1, GPX1, MST1, MEFV, VDR, HLA-E, IRF7, NPS, CD33, ESR1, PTPN11, SERPINE1, B2M, PLA2G4A, TAC1, LBP,
CXCL5, IRAK3, SOCS1, SCARF1, TNFSF10, HAVCR1, PARP1, CASP8, MERTK, ACP5, MAF, CCL4L1, PTGER4, PTPN12, NGF, CD14, CCL4L2, CXCL16, GZMB, IRF8, PCLAF, RGMA, IL11, PTPRD, CCR6,
HFE, CLEC4E, SP7, FCGR2B, HIF1A, GPX5, PRNP, CETP, CIITA, CD1D, GPX4, PLA2G7, VWF, CA2, FLT3, VEGFC, FCGR2A, SOAT1, TH, MMP7, CCL11, MITF, IKBKB, GOT2, IL1R1,
CCL21, ESX1, NFE2L2, MFGE8, CCL1, F8, CD1C, PTGDS, IL15, CNR1, LYN, MTOR, LY75, NR3C1, MMP14, FPR2, FCER2, PLA2G10, TBX21, TIMP2, NR1H3, EGR1, CDC42, AFF2, NT5E,
SQSTM1, FCGR3A, RAG1, PLA2G2A, CHI3L1, IRGM, CCN2, HBEGF, CISH, MMP8, FABP4, AAAS, CCL19, CD1A, RELB, INPP5D, RAG2, PDE4A, CAMP, CXCL13, TXN, MBTPS1, CD38, CXCL11, PTPN3,
SMAD2, ATP6V0A1, RARRES2, ATP12A, ATP4A, ANXA1, LYVE1, OSM, PLAT, OSTM1, AK5, BCL2L1, FGR, SELL, ADAM17, TLR8, TNC, TIRAP, SLPI, STAB1, IBSP, POMC, NFKBIB, CYBB, TGFB2,
PTAFR, CBL, CXCR4, ADGRE1, CXCR1, SAMHD1, NOD1, CSF3, HCAR2, TIA1, KITLG, FGF1, CD63, PLIN2, GOT1, CD22, SAA1, CD58, ACTG1, CMKLR1, LGALS1, CLEC6A, TNFSF13B, ATF3, CTSC,
EDN1, RNASEH2A, CD74, GATA3, VIP, ITGB3, PON2, SLC11A2, HLA-A, ACTB, IL34, EIF2AK3, PI3, CD1B, STAT4, MAP3K8, LAMP2, THBS1, IFNGR1, LAMP3, ENTPD5, TYMP, GDNF, PON1, VSIG4,
MMP10, IRF5, CDH1, APCS, SMPD1, LCN2, IFNAR2, KAT5, BCKDHA, GRN, IRF6, HDAC9, RAC2, KNG1, DKK1, CMA1, GSN, CCR8, ACOD1, CCL24, CXCR6, EPO, IL7, RIPK2, JAK1,
GAPDH, SMUG1, CCND1, HSP90AA1, DUOX1, MAFB, PGF, COL1A2, MX1, TRAC, GJA1, APOBEC3G, CYP27B1, CTSG, TAT, ITGAE, LCAT, CEBPB, CORO1A, NPC1, MAP2K3, CH25H, NES, CSF2RA, BTK,
OAT, DUOX2, C1QB, FSCN1, LOX, THPO, SPTA1, TRIAP1, AXL, TACR1, ITGAD, EEA1, ENO2, PTPN6, GSTA4, ATG5, FDPS, CD55, GSTA1, IL32, GSTA3, CAV1, SPARC, GSTA2, WAS,
VAV1, SYP, CD9, G6PD, CYP27A1, C3AR1, ANXA4, MIR146A, ATP6V0A2, LTB4R, S100B, HMGA2, TCHH, BSG, CD8A, SH3BP2, ESAM, PXN, ADAM8, STAT2, NOS1, NDUFAB1, IFT122, CASP9, LILRA6,
GC, LRP5, CD46, TBXAS1, SMAD3, PSEN1, RDH11, FGL2, NLRP1, MAPT, TNFSF9, ALOX15, PRDX1, MAPKAPK2, IL16, PLTP, LCK, HDC, SERPINA1, PPBP, TIMD4, APOH, PF4, ANXA2, COL1A1,
OCSTAMP, IFNAR1, IL33, TSLP, TNFRSF12A, TBK1, CNR2, IL18BP, SIRT1, RIPK1, VIL1, BMP7, ADA, NOTCH1, JMJD6, TYK2, HSP90B1, HJV, CEL, MGAM, TYRO3, ATM, MYB, APOBR, IRF2,
TGFB3, HMGCR, GABARAP, PSMC6, MAPK9, PRTN3, VAV3, IRF4, XBP1, TFR2, BMP6, PTS, MARCKSL1, MAP2, LITAF, BECN1, RBP3, GAS6, ITGA2, SREBF1, CCNT1, CALR, DUSP1, MMP25, EGFR,
HLA-G, CEBPD, LIPE, CYBA, CTSE, CHID1, NOX1, LAP3, GSR, M6PR, SPHK1, PROS1, LPO, P2RY6, DCN, LGMN, TBC1D23, CXCL14, DDIT3, TRPM3, DPP4, IL12RB1, ITGA5, HTRA1, ADCYAP1,
STING1, SERPINB2, TIMP3, SIGLEC15, C5, FSCN3, LEPR, ESR2, CST3, NOX4, NGFR, CCL3L1, TNFRSF18, PDCD1LG2, UCP2, NAMPT, FSCN2, GALC, KDM6B, CPM, NCF1C, IL27, NCF1, RNASE3, H2AC20,
MRC2, ITGAV, H2AC18, H2AC19, SMAD7, SHPK, PAX5, CCL15, PTEN, KDR, ICAM2, UNC93B1, PRKN, MARCKS, CDKN1A, CP, SAG, ZC3H12A, DCX, TRPV1, LIM2, SFTPC, CLEC10A, GADD45B, IFIT1,
CTSA, MAP2K1, CLEC5A, ABCG4, GAB2, VCL, CSK, KLRK1, KEAP1, PHYH, THBD, GUCY2C, TGM2, ACP2, NPR1, IL6R, H3-3B, H3-3A, VIPR1, GNLY, SLC1A2, BGN, LGALS9, CYP2E1, EPX,
CARD9, SREBF2, CADM1, H3-7, CYSLTR2, F7, ATF4, ATG7, CDKN2A, SIGLEC11, YME1L1, F2, FFAR4, TG, GDF15, PLA2G6, RAB5A, HDAC2, FLOT1, AIFM1, BCL2, ADM, FPR1, HPX, EDNRA,
CASR, AQP4, AHR, ADORA2A, ISG15, ACO2, TNFRSF6B, S100A12, SAA2, PYCARD, HDAC7, ACAT1, FYN, EPOR, ATP6V0D2, PANX1, AR, ZHX2, MAVS, SFTPB, OSTC, NPHS1, ACO1, VCAN, HRAS,
SP1, MET, PLA2G2D, ERBB2, HPSE, GAL, IDE, HSF1, PDGFC, C5AR2, SLC2A1, BCL2L11, CCT4, MAG, PRL, ARL6IP5, SST, GLRA1, CD53, TMSB4X, MAP3K5, FOSL1, PSMA7, NCEH1, SEMA4D,
KCNN4, PTH1R, ADCY2, SERPINC1, NR1H4, PRSS33, XKR9, TAP1, IRS1, ODC1, ADAM10, LPAL2, PLIN1, BPI, TIPARP, GZMA, TYR, GPR84, ADSL, LIPG, IRF9, KIF1C, CEACAM8, ETS2, ANTXR1,
ANGPT1, PIK3CG, RPS6KA5, EFNB2, CD300LF, CFH, CD7, BCL6, CHRNA4, P2RY2, IGHV3-30, SP110, DZIP3, NAPSB, GLS, TNFSF8, MYC, ANPEP, C1QA, ACKR1, SDC2, NPY, PPIA, NFATC2, OAF,
RP9, IL22, IRAK2, TNFSF18, SELPLG, GCH1, APOA2, SERPINH1, GLS2, ZNF175, MPEG1, ADGRE5, PLA2G5, BACE1, MGP, RAPGEF3, MAPK1, PLA2G15, SLC1A3, AZU1, GLUL, F2R, MAP3K7, TFPI, S100A4,
WNT5A, NR3C2, CTSZ, FGFR1, HSH2D, RAE1, TSHR, ABCA7, CD72, CD8B, LTBR, ANGPT2, ABCG5, SERPINB1, S1PR2, PDPN, IFIH1, GRB2, ATF2, NTF3, IL33R, CXCR5, ATF6, PGM3, PTPRO,
TRAF3, TGFBR2, KLRB1, CNTF, CEBPE, PLEK, MSN, WNT3A, TAB1, OLIG2, LTB, MBL2, MME, GATA2, JUND, IFIT2, PNPLA2, EGR2, HLA-DPB1, TFEB, CST4, CYP1A1, SOD3, AHSG, SCD,
MMD, GPNMB, BST2, CSF3R, MIR4315-2, MIR4315-1, GPR135, DDOST, S1PR1, TFE3, CDSN, GCG, GPBAR1, HSPA1A, OPRM1, DUT, DNM2, IL27RA, SDC1, CREBBP, FLT4, XIAP, CD274, CXCL3, FCER1G,
C1R, PLAUR, KRAS, BMP4, CEACAM6, NFKB1, CD59, CD180, CD93, EBI3, BCL3, STAT5A, FES, MEPE, USF2, INSR, AOC3, CLEC4M, CLPB, CLEC2D, GMPS, MMP11, IL7R, GSK3B, NLRC5,
REN, PTPN1, TRADD, IFNL1, ELAVL1, JAK3, MUC1, IFNA2, OCLN, FADD, MB, TANK, OR10A4, CD70, CHAT, CLEC4A, PPARD, KNTC1, TNFSF4, F2RL1, PLD2, CFI, LUM, NPC2, MKI67,
FGF23, CXCL6, CD81, SLC35G5, TNFRSF8, C1S, CCRL2, EPHB4, WDR76, CSTB, GGT1, PIK3C3, CRH, CERK, TRAF1, BMPR2, RPS19, FURIN, PAX2, CORT, RHOB, GCLC, CYSLTR1, ETS1, TJP1,
RAP1A, ANK1, CDH5, LILRP1, CCR4, RPS6KB1, CPN1, PON3, CCL23, SLC5A7, MDK, EZR, PLIN3, TRIM5, NFKBIZ, ELF3, KRT7, DPP7, FCER1A, ACTA1, ADAMTS4, SIGIRR, SEMA3A, RPAP2, MPZ,
CLIC1, ALK, KLF4, CTSH, IL4R, CYLD, FOXO4, FASN, KLHL25, ISG20, MRPL13, COL18A1, APOBEC3A, AFP, CFB, WAPL, IL10RA, TLR10, ANG, MC3R, IAPP, GPR68, CNP, PPIG, FAAH,
PGR, CFTR, CHIA, MREG, MAP2K4, BTLA, MLANA, CTTN, MAP4, CDK2, ACHE, MIR223, LPCAT2, PTGES2, MADCAM1, CD6, ADORA3, ITGA2B, GYPC, TNFAIP3, PLP1, POLDIP3, ATP11A, PDXK, SIGLEC14,
TNFSF15, GPR162, IL17RA, GPR18, AGTR1, IL31RA, ANGPTL4, PTPA, CLEC2B, CDK9, CD27, TGFBR1, CLEC4C, CDK4, GAD2, SLAMF1, LTC4S, FER, CD48, SNX10, ERN1, ALOX15B, VIM, DEFB4A, HSPA8,
ARRB1, GFI1, SIL1, BIRC2, UBAP1, DMD, JUNB, DLL1, PDGFRA, PTGDR2, NOG, ACE2, NAA50, GPR55, CAMK2B, SLC7A11, LTA4H, TFEC, COG2, TOLLIP, NCR1, PNP, ATG16L1, NFE2, GPR32,
NAGA, ADAMTS3, ADAM12, TPT1, HVCN1, NAIP, TP63, PTGES3, CD37, CANX, FOLR2, AP3M2, PROM1, NUCLEOLIN, SOD1, ASS1, ACAN, CCN1, ADGRE2, CD247, SCN10A, ADAM9, CHGA, IL31, CLEC3A,
SGPL1, LMNA, BDKRB1, IGFBP3, IL17RC, TNFSF14, PAK1, IMMT, SH2D1A, PTGIR, HDAC3, CAST, CMKLR2, MRPS7, GYPE, SPIB, FCN1, HOXB8, STEAP4, SIRT2, ITGB6, TRAF5, NF1, RIPK3, FGF7,
MORN2, CLPP, CAMK2G, APLNR, HECA, DUSP2, SFTPA1, HAS1, TADA1, MLLT1, SRGN, KLF10, DCLK3, NIT1, IKBKE, XCL1, CD3E, RGS10, NR4A1, UCP1, BEAN1, RNASEL, DICER1, OSBP, GP5,
ADRB2, DOCK5, PLCG2, ICAM4, RUNX1, ITGB7, ATIC, HGF, TXNIP, LGALS7, HPS1, CES1, PDGFD, PADI2, RHAG, PKN1, FABP5, NAGLU, OSBPL8, EPCAM, SLC6A7, STX11, BCR, SERPINB6, CLEC4D,
CHUK, PTK2B, MARK3, CTRL, ICOSLG, SLC9B2, ARSA, NTF4, ALYREF, DCT, ECE1, PMEL, ST8SIA2, CLC, ABHD6, GPI, RAB32, FCN2, ANGPTL2, HPGDS, NFKBID, USP18, KMO, RTN4, ITGA6,
TSC22D3, AKT2, SMARCA2, LRRC3, GPR15, MPV17, PKM, MRAP, CLEC11A, IRS2, LRRK2, DES, HAVCR2, RNASE1, NBPF10, NRP1, PPIC, TNFRSF14, A2M, CHN2, TAF8, ACOT1, AGT, DUSP16, SELENOS,
EBAG9, GRK2, IREB2, PCDH8, STAT5B, CCL25, CD24, SEMA7A, TFG, PTPRJ, JAG1, RDX, FOXO1, PRDX6, PITPNM3, NLRX1, STAB2, PIGA, ANXA7, CASP7, IL18RAP, SDC4, SPON2, HRG, VEGFB,
RBP4, SYT7, CNOT2, MAPK11, APOC2, HNRNPD, CRNN, IHH, HDAC1, MMD2, PTN, SGMS2, NQO1, HAAO, SORT1, P2RY14, RSAD2, BIRC3, RAB27A, IGF2, LCP2, PFN1, PAOX, TBXA2R, OSMR,
DYNLRB1, ABCB1, ECSIT, ARHGDIA, DOK3, ATP5F1E, KRT18, PDCD1, AOAH, MIB1, PDE4B, GLRX, ABCG8, NTS, RAB20, BAG6, PIK3CB, PLXNB1, SCGB1A1, TNFRSF9, ID2, ITGB8, PPP1R14A, OAS1, NEU4,
PSMB10, FBXL20, CASP4, DYSF, PDGFA, CD2, NPPA, DUSP5, MYDGF, C1QC, TBX1, AKR1B1, SERPINA4, RICTOR, ABCA2, CCL16, NINJ1, MMP19, TAC4, TREML4, AEBP1, HEXA, IL19, MIR21, MMP28,
GBP1, GPR183, SCAF11, MTSS1, RAPGEF1, SERPINE2, NR1I2, TICAM1, PLCG1, VASH1, MC1R, S1PR3, DDR1, OCM, CRYAB, PSTPIP1, LILRB1, CD5L, HK1, EPHX2, PTX3, F13A1, SPN, RBPJ, CNTN5,
GAB3, VASP, NOTCH2, GCLM, ZBTB46, IL1R2, MECOM, CARTPT, CD84, FHL2, PDYN, PSAP, MDM2, PALLD, EDNRB, NLRP2, CYP1B1, CLDN5, ADIPOR1, SLC29A3, MCM8, PTPN2, WARS1, PLD1, SMPD2,
HRH2, TENT4A, ADO, CTSF, STC1, CCL26, PROCR, UNC13D, MPL, TRIM37, DHX33, GHRL, RS1, NTN1, PRKCH, CALB1, CLU, PRDX5, HEXD, MUC5B, GPAT3, PGK1, NOTCH2NLA, LIFR, GP2,
P2RX1, NME3, COLEC12, KRT14, PIAS1, SOCS2, P2RX2, LILRA2, DEFB103B, STAP2, VAMP3, ACSL1, ZFP36, KRT5, IFI16, ATRN, MIXL1, HRH4, FST, RAB5C, HSPE1, RAB21, FAU, BCL2A1, F12,
CSTA, PGLYRP1, MAP1LC3B, FAT1, KLRA1P, APEH, ABL1, HLA-DMA, ICAM5, NPTN, OCM2, TRPV2, IGF2R, HAND1, SPIC, NFKBIE, BNIP3, BBOX1, HEPH, CA4, LGALS4, VLDLR, APOC1, PPT1, HSD11B1,
HSD11B2, LATS1, FDFT1, HRH1, GPR176, NCOR1, ABCA6, DNASE2, DSG3, RB1, HEBP1, PADI4, GSTM2, MCAM, GALP, NAAA, BCS1L, NR0B2, CACNA2D4, STAR, AMBP, ARPP21, RPL13A, MKNK1, FGFR2,
TMPRSS6, GRM5, ANTXR2, GAP43, HYOU1, ADGRE3, IKBKG, ADAM15, PFN2, ABCC1, PHB2, JDP2, YY1, ASCC2, PFN4, TRPM1, HAS2, HNF4A, CSF2RB, PKLR, KCNJ2, KCNA5, CIAO2A, TNS1, CFD,
PLA2G2E, PNMA2, ARF6, UNK, XPO1, AIRE, NRAS, LILRB2, EIF2S1, SDF4, CDKN1B, FXYD1, PTPRZ1, CD151, GNA11, CYP2B6, FLG, CFP, TMEM11, ALCAM, HDAC6, MKKS, GTPBP1, OSBPL3, PDCD4,
ITGB1, TIE1, HSD3B1, DLX5, RHO, STX2, FCGRT, PIK3CD, GRP, LGALS3BP, NME4, PROK2, CASP2, SPINK5, PELI1, MAN2B1, NR1H2, BANF1, PRSS3, YDJC, DDX41, KLK3, TGM1, TRPV4, PSEN2,
PVALB, BIRC5, ADAM19, PREP, SMAD4, CLN3, RHD, SIGLEC7, LSP1, DEFB103A, FLII, PDLIM7, UFM1, SERP1, FLNA, PLXND1, GNA15, MYOD1, HLA-DRB4, POR, PTMS, TAL1, NFIL3, UNG, REV1,
SELENOK, NPSR1, GLP1R, ADIPOR2, SFRP1, RAB8A, TNFSF12, SIK1, CALD1, TIMP4, PPARGC1B, HPGD, NPPC, VTI1B, GSS, NRG1, C1QBP, ARRB2, LRP6, RARA, USF1, TIPE2, TTR, SERPINF2, FBLL1,
DHDH, FFAR1, UNC5B, RECK, SIGLEC16, IFNE, MICA, IARS1, NID1, MYOG, ACKR3, TXNDC9, KLHL27, TICAM2, CRHR1, KLRC1, TFAM, HSPA5, ZFP36L2, MC4R, TMSB10, HSPB1, NT5C, BCHE, ATP6V1A,
LIPC, PNN, LHCGR, CDK5, LPXN, SLC45A2, KLF2, GPR17, TREX1, F9, FGFR3, NDUFA5, SCARA5, RAB1B, SERPINA5, APOC3, SRSF1, LTBP1, PTBP1, IMPDH1, ABCA4, IL21, RNASE2, ORAI1, THBS2,
F10, CKLF, RGS1, LAG3, SRR, UTS2, SPTLC2, TRAF2, ATP6AP1, KRT8, STX18, NAB2, CBS, IDUA, DOCK1, TCF3, LTBP3, IGFBP5, SLC7A2, METRNL, VCP, BLNK, TGM4, SOX2, SLC6A6,
CAMKK2, SLC25A30, CD163L1, XKR8, NME2, PPP3R1, ITGB4, CENPV, CD300A, ASAP1, PRKDC, IGFBP2, APBA3, LILRA1, CIMIP1, ANKH, ATG12, STX1A, SLURP1, KRT16, H2BC7, H2BC4, LALBA, LTBP2, COPS5,
P4HB, FYB1, USE1, GLA, FBXO21, GADD45A, SHH, BATF3, SIGLEC10, ENDOG, MYO9B, GYPA, RPS6KA1, SOX9, KLK1, ARL14, PTGDR, LYNX1, DUSP6, DCAF1, S1PR5, HOOK3, SWAP70, CAV2, FEM1A,
SCN8A, DDN, CNST, RNF31, LECT2, XCR1, ERF, ABCC4, SIRT6, IL17RB, TRPM7, MMP16, C8orf48, ACKR5, NOTCH4, MMP24, MMP26, DNASE1, UGDH, CYP24A1, P2RY13, BMX, NOCT, GPX3, CEACAM1,
IL12A, TAPBP, ARG2, CHRFAM7A, INPPL1, BCAR1, CALCRL, MGAT5, PIAS3, MICAL2, MAP4K4, EIF2A, ART1, CPB1, PHEX, PDE7A, EREG, TERT, SP3, APOD, CDH2, ABHD12, COMP, SLC7A7, HCAR1,
COL4A3, PENK, ADNP, UCN, NAPSA, TRIM38, LIPA, ADAMTS1, P2RX3, NBPF8, PROKR1, H4C3, H4C2, H4C1, H4C6, H4C5, H4C4, H4C12, H4C11, H4C9, H4C8, H4C15, DEFB1, H4C14, POLI,
CASP5, STUB1, H4C13, PPP1R15A, TWIST1, H4C16, STXBP2, RDH8, COL3A1, NPHS2, ROCK2, DLL4, DEFA3, DAB2, RHCE, BMPR1A, SERPINA2, IFNA21, MAPK10, NCAN, IL9, PCSK9, FOXP1, ENTPD1, IL13RA1,
PTBP2, OTULINL, FXR1, TNFRSF25, CLPS, PIGR, RARS1, PMP2, IL6ST, CASP6, CD52, ABCA3, CRYZ, G6PC1, H2BC6, H2BC10, SIRPB1, MAP3K11, IL2RG, TMEM64, KYNU, C4A, KLRD1, MCRIP2, EFNB1,
GBP4, IFIT3, FPR3, ADAMTS5, S100A10, UGCG, SPHK2, FFAR2, LAIR1, ASAH1, GAD1, SLC34A1, NEU2, MTTP, H2BC8, DIABLO, SRI, EIF4EBP1, SLC4A1, CCL27, LCP1, GJB1, ZKSCAN1, TRAFD1, PRKCD,
RAP2B, ZC3H12B, MS4A4A, MAP2K6, ILK, NLE1, RHOU, TOR2A, CYP7A1, ADK, SAR1A, CDK6, KREMEN2, ADGRB1, DNAJB9, FLT3LG, FOSB, ARF3, FRZB, BCL10, SLC6A4, NAT1, SHKBP1, STARD4, AVIL,
MSRA, GP1BA, WT1, ZCCHC7, RORC, DCD, CXCL17, GOLM2, VILL, CTF1, CUEDC2, GRIN2B, IDH2, SERPING1, MT3, SLC17A5, TARDBP, MSX2, CDA, PROK1, PSTPIP2, HIF1AN, ABCA8, GPC3, AREG,
EIF2AK2, SMTN, EBF1, KCNMA1, SNX5, GPX2, ARHGEF12, FBL, SPR, NCF2, FUS, UBE2N, NPC1L1, ABCD1, PTK2, BAK1, AIMP1, CD226, DAXX, OLIG1, HAND2, DCTN1, GIP, IQGAP1, ARSH,
SH3BP5, ATR, CCN4, FSHR, HSPG2, FANCB, APAF1, EDN3, TRIB3, ATP6V1G2, CPA6, CPE, CABIN1, DHFR, FKBP1A, ASL, MAF1, CHAC1, HPRT1, PDIA3, CCND3, PRDM1, SIRT5, ARB2A, ATAD2,
DDX60, MST1R, GSTO1, TPH1, KMT2A, FOLH1, AKAP13, FOSL2, H2AX, JAM3, ELN, NLRP6, RAMP1, RAF1, RAMP3, CAMKV, CALB2, RBX1, FLNC, FMN1, RHPN1, DTWD2, FBXO9, RETREG3, DOK2,
SPIRE1, GNG12, MYBBP1A, SSR1, SEH1L, CYB561A3, SLC48A1, CPXM1, NOC4L, MARCHF3, IPO7, P2RY12, PCSK1, HIGD1A, PKN2, CEP120, ISOC1, LCE1C, CNPY3, IFT70B, TPST1, EMP1, MMGT1, HIGD2A, CTSO,
TMEM176B, TRPM2, OR1L1, CPD, CARHSP1, TAB3, LCN9, DEFB123, SIK3, MAP2K2, FTSJ1, HNRNPL, STAP1, TRIO, SLC39A4, SLC15A3, CD302, DEFB114, DEFB106B, TMEM126A, RAB40C, AKAP17A, DUSP4, LANCL2, NMB,
ZSCAN10, DEF6, SLC1A1, AKAP5, SH3GL2, ANAPC16, ARL6IP4, NOX3, LRPAP1, EIF3CL, MAGEB18, GPR63, PRAMEF10, ABCA5, TAB2, H2BC26, H2BC18, ARHGEF5, H2BC9, H2BC5, PLEC, HNRNPM, ZBP1, SLC37A2, H2BC1,
CLEC4F, RAB30, CLTA, KRT20, ZFP36L1, PKD2L1, ELOVL4, NMBR, MED10, RGS2, EMP3, LENG9, DVL2, ARHGAP27, ENDOU, KDM8, SMOX, NET1, PSG6, DGKQ, GTPBP2, ADRB1, SLC5A3, HERC4, PRCP,
DNAJC7, CBLIF, ERP29, SYF2, SLAMF8, CRIP1, DCAF7, ZC3H7A, HDAC8, THNSL2, DGKD, ZFAND5, PCTP, PDCD5, ATG9A, LRG1, TSPAN14, STIP1, EIF3C, GBP5, GPLD1, C1QTNF6, PILRB, SUCLG2, DUSP8,
MEST, CDC42EP5, SMNDC1, UPF2, TRIM13, B4GALNT2, E2F5, SARM1, COL23A1, CDKN2D, SDHB, GPR85, MNDA, IVL, DEFB126, PLEKHO1, EFEMP1, BTN2A2, UACA, ABCD3, SPON1, MGARP, FKBP7, FKBP9, NBPF12,
CDON, RAB37, RAB33A, HYLS1, RPL7P32, RPL26, HPD, ERMN, SORD, LAPTM5, FKBP6, PPCDC, IL36G, ALPK1, ITFG2, CDR1, STARD10, ATP10D, FKBP3, PIEZO1, TAGAP, RHBDD3, CSE1L, SLC7A4, IGFBP1,
DRG1, ZSCAN1, IFNA4, RASSF6, LIX1, TRPV5, SDHAF2, POU2AF1, PLA2G4C, FHIT, ASGR1, DGKA, HTR2B, LARP7, GCAT, SLC25A16, PTPRE, PSMA6, CCKBR, GPT, PLD4, CAPSL, ALDH3A1, FKBP10, G6PC2,
EXO5, HLA-DQB2, CLN6, PDPR, SLC30A1, NIPBL, TBC1D25, OXCT2, PLSCR4, ZNF384, AXIN1, TWSG1, CARD6, COL25A1, ATP6V0D1, ANXA2R, PDP1, NAA11, SLA, TUBA1A, PANX2, NEK8, KCTD9, PLVAP, SLFN13,
KCNA1, SLAMF9, IGFBP4, THOC5, MAN1A2, GASK1B, GLMP, MED31, FKBP2, DFFB, CYP1A2, CYB561, ASGR2, CSRP2, ASIC1, RBP1, NKRF, SLC17A9, TMEM123, EBF2, MAP1B, TMBIM6, CACNB3, BTN2A1, BCAN,
EGFL6, C11orf21, SELENOW, HADH, TMEM131, HOXA1, METTL14, RACK1, UBA3, ZNF335, KRT10, RNF185, PRP4K, OXCT1, DEFB127, SKA3, TLK1, GFER, UTY, MRPL1, SLC25A20, ZNF699, EEF2, ANKRD23, PLSCR3,
RAB12, GAS1, KCNN3, SLC4A1AP, SSTR2, RGS12, CPAMD8, RXFP2, SLC22A7, STK4, GRIK1, PSTK, CA10, FLYWCH1, ELOVL6, CCN3, YKT6, RIMS3, AK7, KCNAB3, GJC2, KDM5D, MAP4K5, SLC1A5, SLC17A7,
PRKD3, CSPG4, SSTR5, PLK4, NSFL1C, GALNS, SMURF1, MAP3K13, CHST7, CORIN, WNT10B, TAF12, HSPA14, CLDN18, ALDH3B1, RHOF, XRCC6, MARCHF8, CA13, DNASE1L3, MBNL3, KRT31, SFRP2, APOBEC1, PDC,
AQR, HIVEP3, HSPA12A, PPP2R2D, NONO, SNX17, GUK1, LPAR6, IGKC, PYGB, CDNF, PYGO2, PYGL, BMP5, MUL1, GRIA4, PYGM, LDHD, ATP6V1C1, SSTR1, CDR2, OGN, ASPRV1, PKNOX1, KLF13,
COL26A1, TRIM22, RCSD1, ABCB11, FLVCR1, ZNF185, DEFB105B, SNCA, SLC44A1, FYCO1, KCNA3, SLC29A2, DCAF13, GLI2, PARP14, CRKL, NQO2, TRAIP, NEFH, RGS8, LIMD1, ZNF446, SPATA21, TCERG1L, ST6GALNAC5,
ATP7A, XPA, MAOB, MAOA, SQLE, MTX3, DPAGT1, SLFN5, MAP1LC3A, ADCY9, THRA, SLC38A1, TMEM200C, TMEM200A, ROMO1, SLC7A13, FGD6, AKNA, NDUFB11, ST8SIA6, TMEM26, BAG4, OASL, OVGP1, TSPAN32,
ANKRD49, GCSH, SFTPA2, HSPA4L, MGMT, CRB1, RGN, BCL11B, PYHIN1, NDUFS4, MCOLN2, PKIB, MX2, CYBRD1, HIVEP2, C9orf72, GMFB, DMBT1, GRM2, RPTN, ENGASE, SBK1, KCNAB2, WTIP, MBD2,
STK33, NSDHL, SLC39A1, SLC18A2, CNN3, MTCH2, KCNJ10, MARK2, HPS4, BMP3, DNASE1L1, IL36R, CCR10, RCOR2, SNTB1, MAP3K7CL, SLC10A1, SYN1, RGS18, TNR, YWHAQ, THOP1, MAST3, CUL4B, ZNF345,
NKAIN2, FCN3, UQCRQ, PIP5K1C, PLXNA1, CRTAM, NEGR1, INTS8, GBP2, DENR, ATP6V0C, CLEC2A, KLK15, BRWD1, RUNX3, CTRC, IGKV1-17, PPIF, ADGRF5, UGT8, SRGAP2, COX7C, HDLBP, HYAL3, PLEKHG2,
VSTM1, ENTPD2, SLC7A6, IL36B, LCT, CYP2F1, RCN1, ARL8B, SLC14A1, STEAP3, EFNA2, CST5, PSMD14, ANXA3, KL, TRNAU1AP, RLBP1, RTN4R, WDFY3, ADRM1, ALDH2, CHRDL2, GPRIN3, RAB33B, ADCY8,
SLC4A2, GPSM1, CPT1A, PML, SPHAR, SDHD, VPS11, MAP3K12, ITIH2, A1BG, MMP15, SAMD8, ENPP1, TACR2, CER1, TSPAN5, RAPGEF6, CLN5, PADI3, DAAM1, CALML3, LMCD1, CRTAP, RNF19B, TTL,
ADGRV1, ARHGEF2, HYI, MAN2C1, TPM4, SHARPIN, CLIC4, ARAP2, PDE4DIP, RAB9A, CLCA1, ATP2C1, GRIA1, FKBP5, LRP4, LRRC17, TOB2, TRIP6, AKAP10, SLC38A5, CYP20A1, SEMA4A, AMBN, POU4F1, TUSC2,
NGLY1, HTT, RGS19, MMS19, ZNF83, GNAI3, CACNA1H, DYRK1A, UNC50, NANP, GPX6, TUT4, SMAD5, CSN3, GPT2, TNFRSF19, PIK3IP1, BBC3, USP6, NAPEPLD, EPHA3, NOL9, MECP2, MS4A1, GPX8,
PCYT1A, POSTN, HEY1, CIRBP, IL10RB, ITIH1, GJB4, GLYATL1, ORC1, CPS1, SRXN1, PPP3CA, RGCC, HHAT, SFRP4, DLG4, ANKRD28, INSL3, MNS1, UBR1, SNX1, SNX8, PABPC4, SCN4B, VAMP7,
BATF, PDZD2, TLN1, TSPAN3, IFNA6, IDI1, PSME3, FCRLB, MBTPS2, BACH2, FUT2, CNOT3, EDIL3, GJD2, BTF3, TRANK1, GIT2, EPHA4, ARAP3, MOBP, PBK, ZNF239, ZNF233, EFHC1, VPS25,
ATP6V0A4, ZBTB25, ANP32B, ICOS, SNN, ERAP1, FCAR, LDHA, SLC5A8, PSG9, SEMA3D, ACSBG1, NSMAF, MRPL12, IPO4, CSPP1, BBS2, MARS1, BEND3, ZNF79, HMBS, AKIP1, IGF1R, RMDN3, SH2D3A,
SERPINA9, NLRC3, TWF1, PRG1, DLX6, IER3, QPCTL, DMGDH, CELF4, RD3, NKTR, CTR9, MIR27B, P2RY4, ADGRL4, NLRP4, FKBP4, MAGEC1, CCNC, ANXA6, PAK5, CWC15, SBNO2, TTC39A, SGSH,
KLK8, SSPN, WDR13, KCNN2, MGST1, RGS16, SLC24A4, ITGB5, TCIM, XYLT1, ASPG, TRPC3, NXPH1, SLAMF7, CTNNB1, UBN1, GPR4, RASAL2, RHOV, TXNDC12, GRPR, CACNA1G, ARAF, LRRK1, SYNJ2BP,
NRCAM, NFATC4, HSPA12B, DSG1, DPP9, MDFI, DBN1, HERC2, KSR1, OPTN, DHPS, TMPO, SHE, KIFBP, SCN3B, P2RY11, PPAN-P2RY11, RNF146, RRN3, HTR7, CROT, TANC2, RGS7, IZUMO1R, PASD1,
TARP, TCF4, WNT5B, CSNK2A1, PDCL, MMEL1, CCND2, LINGO2, WASH7P, S100G, ZNF202, GGT2P, PAIP1, BAG1, NPRL3, SIGLEC1, PAPOLB, DRD1, WASHC1, PRELP, SOCS5, RAPGEF4, HSPA9, CMPK2, HCRT,
RPS19BP1, IGHV4-39, RNF17, P2RX5, CD101, DAGLB, PMP22, HPSE2, ATXN3, WASH6P, EMC3, APCDD1, UBA7, SRGAP3, GAS2, RPL27A, GIPR, RAMP2, MDH1, MRPL58, RIC3, PTPRCAP, TIGIT, SDC3, LMAN2,
RPS7, APEX2, B4GALT6, FAM161A, TRPC7, PMAIP1, P3H1, MZF1, RNPEP, NLGN1, FCF1, COPE, ADORA1, A1CF, TFAP2A, HOXB2, SMC6, DCP2, CHCHD4, P2RY10, ZNF675, C1orf174, MED17, PPIP5K1, TPO,
CORO1B, LTB4R2, CFL1, CLEC1B, IL3RA, PPP1R10, CLEC4G, SLC8A2, RASD1, GLRX3, DAND5, AMT, PROM2, FLVCR2, FABP7, MBD5, COG8, NCF4, ZFTRAF1, PISD, BACH1, IGLV7-43, NFU1, CA1
